# invasion

Organism: Homo sapiens
Source: Harmonizome dataset Phosphosite Textmining Biological Term Annotations
Set type: biological term
Association: protein-biological term associations by occurrence of biological term in abstracts of publications describing phosphosite on protein
Measurement: association by text-mining

Genes (168):
SH3GL1, RELA, DAPK1, PTK2B, SP1, TIAM1, HMGB1, DOCK1, PTPRJ, EZR, MAPK8, CTNND1, FLNA, DNM2, TAGLN2, HAS2, MYL9, GSK3B, CDK1, AURKB, KRT18, STMN1, PLCG1, VASP, NEDD9,
BAG3, STAT3, NCOR1, STAT5A, NME1, IKBKB, NUAK1, MAPK7, PAK2, CTTN, RUNX2, CSNK2A1, MAPK3, STK3, STAT1, STK38L, RET, PAK1, FOXO1, NCOA3, IRF3, CDCP1, FOSL1, PALLD, ESR1,
MAPK1, PLD2, DBNL, FADD, MAP3K5, TGFBR2, ELAVL1, PARVA, PPARG, PEAK1, GSK3A, PHB1, MAPK14, RPS6KA1, SRC, RPS6KB1, NF2, WBP2, CASP8, PRKCE, MSN, CIB1, CRK, CDKN1B, TRIP10,
CORO1C, ENAH, LCP1, BCAR1, KRT8, CHUK, ITGB1, AGAP2, PLCG2, RAF1, RRAS, GAB1, RABEP1, VIM, ERG, PRKCA, ERBB3, EGFR, SYNJ2, MUC1, CEBPB, PXN, PRKAA2, MMP14, LATS1,
RALGAPA2, AR, TJP1, LIMK1, YAP1, CAV1, AKT1, AURKA, CDH5, CTNNB1, FOXO3, SSH1, STK4, SNAI1, MYC, ARHGAP5, NREP, TP53, PLAU, MYL12B, ECT2, RBM17, MAF, RDX, CSF1R,
SMAD2, BAD, GCM1, AQP4, FSCN1, CAPN2, PAK4, PTPN11, OTUB1, NANOG, CTNNA1, POU3F2, RPS6, PRL, CA9, PTPN12, DLG1, PDPK1, NFKBIA, PRKCD, ERBB2, CCDC88A, MTOR, AQP5, SMAD3,
ITGA4, CEACAM1, PIK3R2, ETV1, WASL, MYH9, ARHGEF2, VAV3, PTK2, EPHA2, TRIP6, PTEN, ITGB4, FYN, SHC1, MET, CFL1, IGF1R
